MP_ABNORMAL_VASCULAR_WOUND_HEALING
Mus musculus, MSigDB 2026.2.Mm, Mammalian Phenotype Ontology

anomaly in the repair process of damaged blood vessels after injury

Exact source: MP:0004883

Members (59):
- Uhmk1 (U2AF homology motif (UHM) kinase 1)
- Pgr (progesterone receptor)
- Scarb1 (scavenger receptor class B, member 1)
- Cx3cr1 (C-X3-C motif chemokine receptor 1)
- Rock1 (Rho-associated coiled-coil containing protein kinase 1)
- Cav1 (caveolin 1, caveolae protein)
- Fbln5 (fibulin 5)
- Scpep1 (serine carboxypeptidase 1)
- Serpind1 (serine (or cysteine) peptidase inhibitor, clade D, member 1)
- Mir143 (microRNA 143)
- Map3k1 (mitogen-activated protein kinase kinase kinase 1)
- Myh11 (myosin, heavy polypeptide 11, smooth muscle)
- Irs1 (insulin receptor substrate 1)
- Tlr4 (toll-like receptor 4)
- Irs2 (insulin receptor substrate 2)
- F3 (coagulation factor III, tissue factor)
- Sorl1 (sortilin-related receptor, LDLR class A repeats-containing)
- Csrp1 (cysteine and glycine-rich protein 1)
- Ncf1 (neutrophil cytosolic factor 1)
- Hprt1 (hypoxanthine phosphoribosyltransferase 1)
- Prkcb (protein kinase C, beta)
- Mmp9 (matrix metallopeptidase 9)
- Ccn3 (cellular communication network factor 3)
- Abhd2 (abhydrolase domain containing 2)
- Gja1 (gap junction protein, alpha 1)
- Ifi27 (interferon, alpha-inducible protein 27)
- Comp (cartilage oligomeric matrix protein)
- Ager (advanced glycosylation end product-specific receptor)
- Mir145a (microRNA 145a)
- Csrp2 (cysteine and glycine-rich protein 2)
- Nos3 (nitric oxide synthase 3, endothelial cell)
- Eln (elastin)
- Apoa1 (apolipoprotein A-I)
- Ceacam1 (CEA cell adhesion molecule 1)
- Ccr2 (C-C motif chemokine receptor 2)
- Irf1 (interferon regulatory factor 1)
- Tlr3 (toll-like receptor 3)
- Adamts7 (ADAM metallopeptidase with thrombospondin type 1 motif 7)
- Il1r1 (interleukin 1 receptor, type I)
- Il1b (interleukin 1 beta)
- Prmt2 (protein arginine N-methyltransferase 2)
- Tgfb1i1 (transforming growth factor beta 1 induced transcript 1)
- Egr1 (early growth response 1)
- Apex1 (apurinic/apyrimidinic endonuclease 1)
- F2r (coagulation factor II thrombin receptor)
- Stmn1 (stathmin 1)
- Lep (leptin)
- Adipoq (adiponectin, C1Q and collagen domain containing)
- Zeb1 (zinc finger E-box binding homeobox 1)
- Ngfr (nerve growth factor receptor (TNFR superfamily, member 16))
- Lepr (leptin receptor)
- Smad3 (SMAD family member 3)
- Il1rn (interleukin 1 receptor antagonist)
- Spp1 (secreted phosphoprotein 1)
- Klf5 (Kruppel-like transcription factor 5)
- Rras (RAS oncogene related)
- Esr1 (estrogen receptor 1 (alpha))
- Mmp11 (matrix metallopeptidase 11)
- Nos1 (nitric oxide synthase 1, neuronal)
